Organism: Homo sapiens
Source: miEAA, GO Annotations indirect mature

microRNAs (12):
- hsa-miR-100-5p
- hsa-miR-10a-5p
- hsa-miR-122-5p
- hsa-miR-1250-3p
- hsa-miR-192-5p
- hsa-miR-193b-3p
- hsa-miR-215-5p
- hsa-miR-223-3p
- hsa-miR-320a-3p
- hsa-miR-320b
- hsa-miR-320c
- hsa-miR-34a-5p

microRNA set: detection of biotic stimulus (GO:0009595)
